Gene set: GOBP_ATRIAL_CARDIAC_MUSCLE_TISSUE_DEVELOPMENT
Species: Homo sapiens
Database: MSigDB 2026.2.Hs, GO biological process
Description: atrial cardiac muscle tissue development
Exact source: GO:0003228

Members (19):
TBX5, SHOX2, ENG, HCN4, BMP4, MYH6, BMP10, NKX2-5, EDNRA, TBX3, NOG, MESP1, GJB6, CACNA1G, TBX18, PROX1, GATA6, ZIC3, ISL1
